Relations of Homo sapiens ZNF446 in curated interaction databases, through Pathway Commons

ZNF446 interacts with ACTN2 (IntAct/BioGRID) [PMID 21988832]; ALDH3A1 (IntAct/BioGRID) [PMID 28514442, 33961781]; ANKRD1 (IntAct/BioGRID) [PMID 32296183]; CCDC140 (BioGRID) [PMID 33961781]; CCNK (IntAct/BioGRID) [PMID 32296183]; CIC (BioGRID) [PMID 29844126]; COPS2 (IntAct/BioGRID) [PMID 32296183]; CYSRT1 (IntAct/BioGRID) [PMID 32296183]; DDX39A (BioGRID) [PMID 32393512]; DGCR6 (BioGRID) [PMID 24722188]; DGCR6L (IntAct/BioGRID/HPRD) [PMID 16189514]; DPH7 (IntAct/BioGRID) [PMID 28514442, 33961781]; EHMT2 (IntAct/BioGRID) [PMID 32296183]; EVI5 (IntAct/BioGRID) [PMID 32296183]; FGF13 (BioGRID) [PMID 33961781]; FHL5 (IntAct/BioGRID) [PMID 20211142]; FRMD8 (IntAct/BioGRID) [PMID 32296183]; FRS3 (IntAct/BioGRID) [PMID 32296183]; GOLGA6L9 (IntAct/BioGRID) [PMID 32296183]; INCA1 (IntAct/BioGRID) [PMID 32296183]; KIFC3 (IntAct/BioGRID) [PMID 32296183]; KRT31 (IntAct/BioGRID) [PMID 32296183]; KRT34 (IntAct/BioGRID) [PMID 32296183]; KRT35 (IntAct/BioGRID) [PMID 32296183]; KRT40 (IntAct/BioGRID) [PMID 25416956, 32296183].
ZNF446 interacts with KRTAP1-1 (IntAct/BioGRID) [PMID 32296183]; KRTAP1-3 (IntAct/BioGRID) [PMID 32296183]; KRTAP10-3 (BioGRID) [PMID 25416956]; KRTAP3-1 (IntAct/BioGRID) [PMID 32296183]; LNX1 (IntAct/BioGRID) [PMID 32296183]; LZTS2 (IntAct/BioGRID) [PMID 25416956]; MAGOHB (IntAct/BioGRID) [PMID 32296183]; MDFI (IntAct/BioGRID) [PMID 32296183]; NBPF19 (BioGRID) [PMID 32296183]; NIF3L1 (IntAct) [PMID 31515488]; NOTCH2 (BioGRID) [PMID 33961781]; NOTCH2NLA (IntAct/BioGRID) [PMID 25416956, 32296183]; NOTCH2NLC (IntAct) [PMID 32296183]; OPTN (IntAct) [PMID 32814053]; P3H1 (IntAct/BioGRID) [PMID 28514442, 33961781]; P4HA1 (BioGRID) [PMID 33961781]; PGBD1 (IntAct/BioGRID) [PMID 25416956, 25910212, 28514442, 31515488, 32296183, 33961781]; PICK1 (BioGRID) [PMID 33961781]; PIN1 (IntAct/BioGRID) [PMID 25416956, 31515488, 32296183]; REL (IntAct/BioGRID) [PMID 32296183]; RFPL4B (IntAct/BioGRID) [PMID 26186194, 28514442, 33961781]; RGS3 (IntAct/BioGRID) [PMID 28514442, 33961781]; SCAND1 (IntAct/BioGRID) [PMID 32296183]; SCRIB (BioGRID) [PMID 33961781]; SIVA1 (IntAct/BioGRID) [PMID 32296183].
ZNF446 interacts with SMYD5 (BioGRID) [PMID 33961781]; SUFU (IntAct/BioGRID/HPRD) [PMID 16189514, 32296183]; TAX1BP1 (IntAct/BioGRID) [PMID 32296183]; TRIM27 (IntAct/BioGRID) [PMID 25416956]; UBE2I (BioGRID) [PMID 32296183]; UBE3A (IntAct/BioGRID) [PMID 29426014]; XAGE1A (IntAct/BioGRID) [PMID 28514442]; XAGE1B (IntAct/BioGRID) [PMID 28514442]; ZKSCAN1 (BioGRID) [PMID 33961781]; ZKSCAN4 (IntAct/BioGRID) [PMID 26871637, 28514442, 32296183, 33961781]; ZKSCAN7 (IntAct/BioGRID) [PMID 25416956]; ZKSCAN8 (BioGRID) [PMID 33961781]; ZNF165 (IntAct/BioGRID/HPRD) [PMID 16189514, 21516116, 25416956, 31515488, 32296183]; ZNF174 (BioGRID) [PMID 33961781]; ZNF18 (IntAct/BioGRID) [PMID 28514442, 32296183, 33961781]; ZNF215 (BioGRID) [PMID 33961781]; ZNF232 (IntAct/BioGRID/HPRD) [PMID 16189514, 20211142, 25416956, 28514442, 32296183, 33961781]; ZNF24 (IntAct/BioGRID/HPRD) [PMID 16189514, 20211142, 25416956, 26186194, 28514442, 31515488 and 2 more]; ZNF263 (IntAct/BioGRID/HPRD) [PMID 16189514, 28514442, 33961781]; ZNF396 (IntAct/BioGRID) [PMID 25416956, 26186194, 28514442, 32296183, 33961781]; ZNF397 (IntAct/BioGRID) [PMID 20211142, 21516116, 25416956, 26186194, 28514442, 31515488 and 2 more]; ZNF444 (IntAct/BioGRID) [PMID 26186194, 28514442, 33961781]; ZNF483 (IntAct/BioGRID) [PMID 28514442, 30886144, 32296183, 33961781]; ZNF496 (IntAct/BioGRID/HPRD) [PMID 16189514, 25416956, 32296183]; ZNF576 (IntAct/BioGRID) [PMID 28514442, 33961781].
ZNF446 interacts with ZSCAN12 (IntAct/BioGRID) [PMID 32296183]; ZSCAN16 (IntAct/BioGRID/HPRD) [PMID 16189514, 25416956, 31515488, 32296183]; ZSCAN18 (IntAct/BioGRID) [PMID 32296183]; ZSCAN21 (IntAct/BioGRID) [PMID 25416956, 32296183, 33961781]; ZSCAN22 (IntAct/BioGRID) [PMID 25416956, 31515488, 32296183]; ZSCAN23 (IntAct/BioGRID) [PMID 32296183, 33961781]; ZSCAN29 (IntAct/BioGRID) [PMID 32296183]; ZSCAN30 (IntAct/BioGRID) [PMID 29892012, 32296183]; ZSCAN32 (IntAct/BioGRID/HPRD) [PMID 16189514, 25416956, 26186194, 28514442, 32296183, 33961781]; ZSCAN9 (IntAct/BioGRID/HPRD) [PMID 16189514, 20211142, 25416956, 31515488, 32296183, 33961781].